Gene set: lymphedema
Species: Homo sapiens
Database: Harmonizome dataset GAD Gene-Disease Associations
Set type: disease
Association: gene-disease associations curated from genetic association studies
Measurement: genetic association by data aggregation from genome-wide association and other genetic association studies

Genes (26):
ANGPT2, CMKLR1, EMILIN1, FABP4, FLT4, FOXC1, FOXF1, FOXI1, FOXJ2, FOXL1, KDR, LCP2, LYVE1, NRP2, PDPN, PROX1, PTPN11, RORC, SOX17, SOX18, SYK, TEC, VCAM1, VEGFB, VEGFC,
VEGFD
